PRRT2 (Homo sapiens): relations recorded in curated interaction databases

PRRT2 interacts with AQP6 (IntAct/BioGRID) [PMID 32296183]; BRI3BP (BioGRID) [PMID 33961781]; CALML5 (BioGRID) [PMID 26186194]; DDI1 (IntAct/BioGRID) [PMID 26186194, 28514442, 33961781]; F2RL1 (IntAct/BioGRID) [PMID 28298427]; FAM234A (BioGRID) [PMID 33961781]; GPRC5D (IntAct/BioGRID) [PMID 32296183]; IFITM1 (BioGRID) [PMID 33961781]; LCLAT1 (IntAct/BioGRID) [PMID 26186194, 28514442, 33961781]; MAPT (IntAct) [PMID 35063084]; MFSD14B (IntAct/BioGRID) [PMID 32296183]; NDUFB3 (BioGRID) [PMID 33961781]; NDUFB8 (IntAct/BioGRID) [PMID 26186194, 28514442, 33961781]; NDUFB9 (IntAct/BioGRID) [PMID 26186194, 28514442, 33961781]; NDUFS4 (IntAct/BioGRID) [PMID 26186194, 28514442, 33961781]; NDUFV3 (IntAct/BioGRID) [PMID 26186194, 28514442, 33961781]; SLC10A6 (IntAct/BioGRID) [PMID 32296183]; SMIM5 (IntAct/BioGRID) [PMID 32296183]; SNAP25 (IntAct/BioGRID/HPRD) [PMID 16169070]; TBRG4 (IntAct/BioGRID) [PMID 26186194, 28514442, 33961781]; TLCD4 (IntAct/BioGRID) [PMID 32296183].